Organism: Saccharomyces cerevisiae S288C
Source: Saccharomyces Genome Database phenotype annotations

Genes whose perturbation gives this phenotype (6):
- MDM20 (Mdm20p): null, classical genetics PMID:12783868
- NAT3 (peptide alpha-N-acetyltransferase complex B subunit NAT3): null, classical genetics PMID:12783868
- RAD18 (E3 ubiquitin-protein ligase RAD18): reduction of function, classical genetics PMID:3312952
- RAD50 (MRX complex DNA-binding subunit): null, classical genetics PMID:17965250
- RAD52 (recombinase RAD52): null, classical genetics PMID:17965250
- RAD6 (E2 ubiquitin-conjugating protein RAD6): reduction of function, classical genetics PMID:3312952

Phenotype: resistance to chemicals: decreased (ethyl methanesulfonate)
Parent terms: is a resistance to chemicals: decreased
